# neurodevelopmental delay

Organism: Homo sapiens
Source: Harmonizome dataset HPO Gene-Disease Associations
Set type: phenotype
Association: gene-phenotype associations by mapping disease genes to disease phenotypes
Measurement: association by data aggregation

Genes (711):
AHI1, SLC35A3, AFF2, HYCC1, POMGNT2, VAX1, NFU1, PLP1, CSPP1, ITPR1, IFT27, ADNP, TAFAZZIN, SLC12A6, RYR1, COQ9, MMAB, TUBA1A, TSHR, TMEM216, MMAA, SUCLG1, CEP41, FARS2, ARL13B,
FGFR1, GRM1, NDUFAF4, MOGS, SRD5A3, KPTN, DYM, MAGEL2, VPS33B, IGF1R, GJB1, COL11A2, CLCNKA, FTO, KARS1, TCF12, PHKG2, CDKL5, PSAP, MKS1, HSD17B4, USP9X, RNF168, LAMA1, CORO1A,
NTRK1, PYCR1, CEP164, SELENON, MYO7A, ATPAF2, SATB2, NDUFS4, SCN11A, BRIP1, LAMC3, GABRA1, SCN2A, TPI1, NIPBL, AMER1, LAMP2, CTCF, ACADSB, MTHFR, GATA6, BRWD3, IDH2, CTDP1, RET,
POMK, CHRNA1, SUCLA2, MMUT, RNASEH2C, ABCD4, SPART, MPLKIP, NDE1, DKC1, TUBG1, CACNA1D, NDUFS3, DOCK7, CLCNKB, MTMR2, TTC8, NDUFB9, PTS, TUBB2A, NFIX, HAX1, TPK1, EGF, ASS1,
SLC19A2, MTFMT, NDUFS1, SFXN4, LZTFL1, GMPPA, ACOX1, NAGA, DDOST, ARSL, NGLY1, COX15, KIF1A, VRK1, POMT1, CASK, TMCO1, PIK3CA, COL4A2, LARGE1, SEPSECS, NLGN4X, SH3TC2, DNA2, AP4E1,
SLC2A2, MID1, MAN1B1, P3H1, ZC4H2, NEXMIF, WNT1, SMC3, ALS2, BMP4, PRX, GLYCTK, PTCH2, MTR, GK, SUMF1, MYO5A, EDNRB, DAG1, ACADS, TAF2, DYNC2I2, GATM, ARFGEF2, AHDC1,
DDX11, CNTNAP2, LINS1, NFKB2, GLUL, DDHD2, FOXG1, VDR, COQ2, PRPS1, B4GALT1, PEX26, COL6A3, FOXRED1, PRODH, ACO2, KCNJ11, SERPINA7, OCRL, PDHA1, ABCC8, CDKN1C, RBM10, SUOX, NDUFAF1,
EFNB1, SETD5, SPG21, ARNT2, TPM2, ZNF592, SLC33A1, SOX2, CREBBP, SAMHD1, NDUFA1, VPS45, CC2D2A, GNE, NEFL, ESCO2, SHANK3, PGAP3, FGFR2, DPYS, AGK, IDUA, ERCC2, MRPL3, TGFBR1,
ST3GAL3, NDUFS2, RUBCN, KMT2A, ASAH1, FBXL4, EP300, RAD21, CLIC2, RAI1, RAB39B, SLC17A5, EIF2AK3, BBS4, NSD1, KDM6A, FKRP, PEX16, EIF4A3, AIMP1, MEF2C, CEP290, ATP2B3, TPP1, ATL1,
NDUFA2, GMPPB, COL2A1, AAAS, TRAPPC11, CYP2U1, AGA, CHMP1A, RNASET2, PIGO, PAK3, SOX3, WASHC5, ATCAY, NDUFA10, ALDH7A1, UBE3B, MNX1, CD96, KIFBP, B3GALNT2, WDR81, OPHN1, CANT1, CHRND,
KCNC3, RBPJ, D2HGDH, GBA1, IGF1, PANK2, HADHA, ACY1, COL1A1, SLC6A8, ASNS, GFPT1, LRP2, CHD2, SBDS, SLC9A6, LMBRD1, GCK, DYNC1H1, POMGNT1, UQCC2, INS, MPV17, STT3B, DDR2,
DLAT, EGR2, GDAP1, ALG3, H19, CHKB, FOXP2, BCAP31, IER3IP1, IRX5, MUSK, ROR2, WNT5A, COL6A2, TNNT1, BICD2, NDUFAF5, AP4S1, SPINK5, PDE6D, TMEM165, ASPM, SCO2, SOBP, SLC25A12,
NDUFS8, IVD, MTRR, OTX2, TARS2, ASL, ASPNAT, CRBN, WWOX, BSCL2, PIK3R1, NDUFS6, HDAC8, SCN8A, AP4B1, B3GAT3, STAMBP, GFER, FKBP14, IFIH1, MPC1, B4GALT7, GAD1, OCLN, WDR62,
ARX, DPM1, PROC, SYNGAP1, PCK1, PSAT1, ATP6AP2, KANSL1, SLC12A1, ZBTB24, MECP2, VPS53, PCDH15, DHCR24, GJC2, C12orf57, PLA2G6, BUB1B, PLOD1, PEX1, PAFAH1B1, COL6A1, SURF1, PET100, FIG4,
ZEB2, BBS7, SLC25A15, NALCN, BCS1L, PCCB, RAPSN, DCX, DHFR, LAMA2, TRMT10A, CHST14, CPS1, ZDHHC15, GM2A, AP1S1, PPT1, TBC1D24, ERMARD, NDUFAF2, NR2F1, KCNJ10, NSUN2, SMARCAL1, ARL6,
LIAS, ALMS1, FBN2, PCDH19, DARS1, MCCC1, ATP6V0A2, KIF2A, UMPS, DDC, COX6B1, SPR, EHMT1, HGSNAT, STX11, ALG13, SERAC1, PEX12, NTRK2, TTC19, ATP1A3, NRAS, PIK3R2, PTPRQ, SIX3,
PNP, PGAP1, NDUFB3, MBTPS2, FKTN, METTL23, THRB, ITCH, CLN8, SDHA, AP3B1, SF3B4, PEX13, ZIC2, OTC, WDR45, PTCH1, NIN, ACTA1, QARS, MAOA, TTN, ADAMTS2, DPAGT1, VLDLR,
COA5, PLEC, EARS2, C19orf12, TPM3, COG1, PEPD, TUBA8, SMPD1, RNASEH2A, EZH2, NDUFAF3, PLOD3, KCNQ2, PUF60, WDPCP, TPRN, B3GALT6, KRAS, HDAC4, SPEG, TMEM231, ADGRG1, RBM8A, NKX2-1,
PNKP, ADK, GCH1, MTO1, PRKRA, MMACHC, MID2, TACO1, PEX6, ATRX, NDUFAF6, TUBB2B, CHST3, NT5C2, CDC6, PGK1, TRIM32, NDUFA12, BBS1, KAT6B, INPP5E, TSEN54, ST3GAL5, FGF3, SKI,
DPYD, STRADA, FASTKD2, PIGT, CYB5R3, HESX1, CDK5RAP2, PHKA2, MLC1, BBS12, TMEM67, CLP1, AIFM1, ACTB, AHCY, THOC6, BMP1, HPRT1, G6PC3, COX10, DOCK8, PEX2, SLC6A3, PGAP2, TREX1,
NECAP1, ITGA7, PSPH, MED17, NPHP1, PDHX, EFTUD2, RARS2, KIF5C, POLG, ROGDI, AASS, HERC2, LTC4S, PC, SZT2, BBS10, ACSF3, SPTBN2, CFL2, PDP1, ADSL, ARHGAP31, UBE3A, BSND,
BIN1, COX7B, PDE4D, FANCL, SCN1A, GNAO1, GNPTAB, PEX3, TINF2, EPG5, ERCC1, TGFBR2, CUL4B, TNFRSF11A, MKKS, MEGF10, CTNNB1, ARG1, SLC46A1, CDON, CAMTA1, NF1, QDPR, HEPACAM, BTK,
MTRFR, COLEC11, ZNF335, EXOSC3, HLCS, NDUFV1, JAM3, GAMT, ALG11, NDUFA11, PCBD1, RPGRIP1L, BBS2, VPS13B, NEB, COX4I2, RAF1, INSR, ACAT2, AUH, LAMB1, BOLA3, SNRPN, CHRNE, DSE,
NDUFS7, TBC1D7, GALE, POLG2, BBS9, CCND2, PRF1, PEX19, TUBB3, ABAT, PCNA, BBS5, DEAF1, NDN, TK2, AMPD2, COX20, MCOLN1, CYP27B1, SLC25A1, SUFU, PMM2, FAM111A, DIS3L2, FLNA,
KLHL41, RFT1, TECPR2, STT3A, COX14, ALDH5A1, GRIN2A, NSDHL, LRPPRC, SLC16A2, SRCAP, DYRK1A, CHRNB1, MPZ, MFSD8, PTEN, KCNJ1, BTD, AP1S2, NAA10, VPS37A, ALDH18A1, TUBB4A, BMPER, BRAT1,
ETHE1, POC1A, MAN2B1, WASHC4, SLC35A2, NDUFA9, HADHB, HOXA1, DPM2, DOCK6, GLI2, NPC1, SOX10, ALG6, PEX10, SP7, ADCY5, PGM3, CEP63, POMT2, TRPV4, UQCRQ, LMNA, ELOVL4, DLG3,
MVK, DLD, TUBB, MBD5, RAB3GAP2, TMEM70, ALG1, PMP22, NPC2, SLC2A1, HRAS, PCNT, DNM2, HSPD1, SLC6A19, NDUFV2, ACADM, TSFM, PIGN, PIGV, TBX1, CC2D1A, CPLANE1, STXBP1, GFM1,
FGD4, NUBPL, PCCA, ASXL1, TWNK, ELAC2, COG6, TCF4, MMADHC, HSD17B10, SIL1, MLYCD, FGFR3, SNAP29, CIB2, CBL, COL1A2, VARS2, RPL35A, RBBP8, RPIA, FTSJ1, MED12, ADAMTSL2, TTI2,
VIPAS39, DARS2, FH, ADAR, KMT2D, ANKRD11, TH, HARS1, B3GNT1, RTEL1, SNIP1

Link: http://compbio.charite.de/hpoweb/showterm?id=HP:0012758
